Organism: Aspergillus nidulans FGSC A4
Source: Gene Ontology annotations
Aspect: biological process
Evidence codes: IBA biological aspect of ancestor

Genes annotated directly (1):
- ANIA_07748 (protein cutA): involved in, IBA

GO term: polyuridylation-dependent mRNA catabolic process
The chemical reactions and pathways resulting in the breakdown of a messenger RNA (mRNA) molecule, initiated by the enzymatic addition of a sequence of uridylyl residues (polyuridylation) at the 3' end of the target mRNA.
Identifier: GO:1990074
Parent terms: is a mRNA catabolic process; is a modification-dependent macromolecule catabolic process; is a mRNA destabilization
